Organism: Mus musculus
Source: Mouse Genome Informatics, Mammalian Phenotype annotations of single-gene genotypes

Genes whose perturbation gives this phenotype (11):
- Bmi1 (Bmi1 proto-oncogene, polycomb ring finger): Bmi1<tm1Brn>/Bmi1<tm1Brn> PMID:30906217
- Cbs (cystathionine beta-synthase): Cbs<tm1Unc>/Cbs<tm1Unc> PMID:16984962
- Gnrhr (gonadotropin releasing hormone receptor): Gnrhr<tm1(GNRHR1)Xen>/Gnrhr<tm1(GNRHR1)Xen> PMID:23632635
- Hoxa5 (homeobox A5): Hoxa5<tm1Rob>/Hoxa5<tm1Rob> PMID:22315454
- Nr2f2 (nuclear receptor subfamily 2, group F, member 2): Nr2f2<tm1Tsa>/Nr2f2<+> PMID:15890675
- Il2rg (interleukin 2 receptor, gamma chain): Il2rg<tm1Sug>/Il2rg<tm1Sug> PMID:12069389
- Csf2 (colony stimulating factor 2 (granulocyte-macrophage)): Csf2<tm1Ard>/Csf2<tm1Ard> PMID:10684813
- Grem2 (gremlin 2, DAN family BMP antagonist): Grem2<em1Stpg>/Grem2<em1Stpg> PMID:34333627
- Tac2 (tachykinin 2): Tac2<tm1Tigm>/Tac2<tm1Tigm> PMID:25574869
- Nsmf (NMDA receptor synaptonuclear signaling and neuronal migration factor): Nsmf<tm1.2Mrkr>/Nsmf<tm1.2Mrkr> PMID:26977770
- Rora (RAR-related orphan receptor alpha): Rora<sg>/Rora<sg> PMID:1590727

Phenotype: prolonged metestrus
increase in the length of the metestrous phase of the estrous cycle in female animals
Identifier: MP:0009020
Synonyms: extended metestrous; increased metestrous phase duration; prolonged metestrous; prolonged metoestrous
Parent terms: is a abnormal metestrus
